Gene list: PMC5890336 F1
Species: Homo sapiens
Database: Enrichr library PFOCR Pathways 2023
Study: PMC5890336
Set type: genes read from a pathway figure of a published paper
Resource: https://pfocr.wikipathways.org/

Genes (11):
- ATG13 (autophagy related 13)
- TSC1 (TSC complex subunit 1)
- IRS1 (insulin receptor substrate 1)
- TSC2 (TSC complex subunit 2)
- RICTOR (RPTOR independent companion of MTOR complex 2)
- RHEB (Ras homolog, mTORC1 binding)
- ERBB2 (erb-b2 receptor tyrosine kinase 2)
- ERBB3 (erb-b2 receptor tyrosine kinase 3)
- MTOR (mechanistic target of rapamycin kinase)
- PTEN (phosphatase and tensin homolog)
- DEPTOR (DEP domain containing MTOR interacting protein)
